Gene set: endurance performance
Species: Homo sapiens
Database: Harmonizome dataset GAD Gene-Disease Associations
Description: disease cluster belonging to disease group normalvariation (Genetic Association Database)
Set type: disease
Association: gene-disease associations curated from genetic association studies
Measurement: genetic association by data aggregation from genome-wide association and other genetic association studies

Genes (12):
- ACE (angiotensin I converting enzyme)
- ACTN3 (actinin alpha 3)
- ADRB1 (adrenoceptor beta 1)
- ADRB2 (adrenoceptor beta 2)
- ADRB3 (adrenoceptor beta 3)
- AMPD1 (adenosine monophosphate deaminase 1)
- CKM (creatine kinase, M-type)
- IL6 (interleukin 6)
- MAOA (monoamine oxidase A)
- MSTN (myostatin)
- PPARGC1A (PPARG coactivator 1 alpha)
- SLC6A4 (solute carrier family 6 member 4)
